mitochondrial type mitochondrial complex I deficiency 1
Homo sapiens, Rat Genome Database disease ontology annotations

A mitochondrial type mitochondrial complex I deficiency that has material basis in mutation in MTND3 in the mitochondrial genome.

Identifier: DOID:0112101
Synonyms: MC1DM1
Parent terms: is a mitochondrial type mitochondrial complex I deficiency
Evidence codes: IAGP association of genotype and phenotype

Genes annotated directly (1):
- MT-ND3 (mitochondrially encoded NADH dehydrogenase 3): IAGP from ClinVar PMID:11456298; IAGP from ClinVar PMID:14684687
